Gene set: Decreased Body Length (MP:0001258)
Species: Mus musculus
Database: Enrichr library KOMP2 Mouse Phenotypes 2022
Set type: genes associated with a phenotype
Resource: https://www.mousephenotype.org/

Genes (258):
Abhd16a, Abhd8, Acap3, Acsl4, Adgrg5, Adnp2, Aff4, Akt2, Aldob, Ankrd1, Ankrd11, Ap2s1, Arhgap10, Arl4d, Arpc1b, Asic3, Auts2, Baz2b, Bbx, Bcar3, Bcorl1, Bgn, Bptf, Bscl2, Btbd9,
Camsap3, Cbarp, Cd248, Cd300c, Cdh23, Cdk4, Cdkn1a, Cdyl2, Cep19, Chd2, Chd7, Chsy1, Chsy3, Cidea, Clec5a, Clpp, Cnga3, Cnot4, Col24a1, Col6a3, Col9a3, Colec10, Cpap, Cpe, Creb3,
Crtc3, Csnk1g3, Cstb, Cxcr1, Cyp27b1, Daam2, Dagla, Dclk1, Deup1, Dgki, Dnase1l2, Dok7, Dph6, Duoxa2, Dusp16, Dym, Egr1, Eloa, Epb41l4b, Epha3, Evc2, Fads1, Fam163a, Fam20a, Fancl,
Fbn2, Fbxo38, Fndc3a, G2e3, Galnt17, Garem1, Gc, Ghrh, Ghrhr, Gkn1, Glb1l3, Gmds, Gnaz, Gnl1, Gnpda2, Gpx1, Greb1, Grik5, Gsk3a, Gys1, Hdac8, Hdgfl3, Hectd3, Hip1, Hook3,
Hps6, Ift20, Il17rc, Il2ra, Il9r, Immp2l, Inpp1, Iqsec3, Itpr3, Kat14, Kbtbd8, Kcnh6, Kdm3b, Kdm5b, Klhl12, Kmt2d, Kmt5b, Krt5, Krtap17-1, Lgmn, Lmod3, Lmtk2, Lrig1, Lrrc56, Lta,
Ltbp1, Mamld1, Map4k5, Mapk6, Mau2, Pcm1, Mbd6, Mc3r, Mettl5, Mier1, Miga2, Minar2, Mllt10, Mmaa, Mmd, Mmp2, Mocs2, Mreg, Msto1, Myo6, Myo7a, Mysm1, Nacad, Nek1, Nexmif,
Nfkb1, Nfxl1, Nfya, Myc, Nr6a1, Id3, Otoa, Oxr1, P3h1, Pals2, Pcdhb13, Pcif1, Pcnt, Pdcd6ip, Pde5a, Pdxdc1, Pebp4, Peli1, Penk, Pex16, Pfkm, Phex, Phf20l1, Phip, Phkg1,
Phrf1, Pias2, Pik3r2, Plag1, Plin4, Plxna4, Postn, Ppia, Ppp2r2a, Ppp5c, Prelp, Prmt7, Ptp4a2, Pxylp1, Rab24, Rasal3, Rbmx, Recql4, Rhobtb3, Rnf10, Rp9, Saxo1, Sbf1, Selenot, Septin5,
Sertad3, Setd3, Sgta, Slc20a2, Slc25a21, Slc29a1, Slc38a10, Slc38a3, Slc7a13, Smc3, Smoc2, Sms, Snph, Spag17, Sparc, Ssbp2, Stau2, Sugt1, Tcf20, Tex2, Tfap4, Thra, Timm50, Tm9sf4, Tmem106b,
Tmem138, Tmem178b, Tmem184b, Tmem248, Tmem8b, Tmprss15, Tnfrsf11b, Tnik, Tnrc6b, Trappc2, Trappc2l, Trim56, Tspan32, Tst, Ttc28, Tut4, Ube2j2, Ube3c, Ufl1, Uhrf2, Unc80, Unk, Upb1, Usp1, Usp33,
Usp42, Vps13b, Vps37a, Ypel2, Zc3h14, Zfp91, Zmym4, Zzef1
